# Newly formed oligodendrocyte, Brain

Organism: Mus musculus
Source: CellMarker 2.0
Tissue: Brain
Condition: normal

Marker genes (2):
- Tns3 (tensin 3): experiment (PMID 33484631)
- Enpp6 (ectonucleotide pyrophosphatase/phosphodiesterase 6): experiment (PMID 33484631)

Papers: Changes in genome architecture and transcriptional dynamics progress independently of sensory experience during post-natal brain development. Cell 2021 (PMID 33484631)
